lipid binding
Candida parapsilosis CDC317, Gene Ontology annotations

Binding to a lipid.

Identifier: GO:0008289
Parent terms: is a binding
Child terms with annotated genes: phospholipid binding (9); fatty acid derivative binding (2)
Aspect: molecular function
Evidence codes: IEA electronic annotation

Genes annotated directly (1):
- CPAR2_200840 (ubiquinone biosynthesis protein): enables, IEA

Further genes annotated to more specific terms (11):
- MSS4 (1-phosphatidylinositol-4-phosphate 5-kinase)
- PTH1 (putative phosphatidate cytidylyltransferase)
- CPAR2_704020 (Arf family guanine nucleotide exchange factor)
- CPAR2_110020 (uncharacterized protein)
- ACB1 (long-chain fatty acid transporter)
- SLA2 (Sla2p)
- CPAR2_214020 (epsin)
- CPAR2_302100 (uncharacterized protein)
- CPAR2_404880 (uncharacterized protein)
- CPAR2_402530 (uncharacterized protein)
- VPS36 (ESCRT-II subunit protein)
